Factor: ZKSCAN8 (zinc finger with KRAB and SCAN domains 8) (part 1 of 3)
Species: Homo sapiens
Database: GTRD 20.06
Method: at least one ChIP-seq meta-cluster of the factor in the promoter, -1000 to +100 bp from the transcription start site

Bound genes (7207):
TIMM23B, RBFOX2, ENSG00000254635, UBE2G2, GATA4, NDUFV1, SPAG7, GPANK1, LRRC1, BKGD, CYB5B, DST, HIKESHI, SLC26A11, GTF2B, KLHL28, NSFL1C, USP31, RNPC3, SYNGR2, KRT7-AS, ID2, GCLM, LOC100996437, MVB12B,
DYNC1H1, AL157904.1, DCP2, AC013546.1, HLTF, TMEM39A, ENSG00000269646, MOGAT3, STK10, FBXO25, IPPK, TMPRSS9, ADRA1A, EIF5B, ZBED6, LINC00933, CFAP210, HAVCR1, MAOA, DTD2, UBB, DMTF1, NIPBL, ENSG00000279063, ENSG00000271849,
PDSS2, ZNF778-DT, MRPL16, NQO2, NOP10, AC073263.2, PCYOX1, HAUS3, SCARNA18B, SLC41A3, IVD, CCT6A, TBX6, PPIA, SMYD5, SPTLC2, PPP3CB-AS1, AASDH, EIF3F, F11, AC005379.1, ATAD2B, PIGW, PBXIP1, ENSG00000258017,
ABCA3, XXYLT1, METTL25, C1QTNF1, AC243547.2, EIF2B1, MYO15B, VGLL4, DCBLD2, CDS2, ENSG00000259054, ENSG00000227790, RPS19, ARPC4-TTLL3, PRC1, RFX2, PTPMT1, AC074286.1, COQ10B, ZNF614, AC139530.1, ANKRD34A, ANK2, ATP6V1D, SNORD118,
DAPK2, LOC105375743, NLGN2, ZBTB45, NR1H3, TACC3, SLC1A4, USP30, KDM7A-DT, RFK, TRNAU1AP, LOC101928844, UMPS, PPP1R11, NDUFS7, SRSF1, ENSG00000266904, HMGXB3, ENSG00000259060, AC007780.1, AC022146.2, LTA4H, MTERF2, PDE2A-AS1, ZNF620,
OCEL1, KPNA3, RACGAP1, RIN3, DNAJC5, RPL14, GIPC1, EDEM2, RGS14, MYORG, SLC71A1, ENSG00000279865, DDR1, BRD1, AC099508.1, HDGF, CHCHD10, ALDH7A1, PLD1, LOC102724087, SEC11A, NUP153, AP3B1, RPGR, ENSG00000228015,
RPS3, HERPUD1, ST6GALNAC2, PPP4R2, ENSG00000249540, PSMD4, RAB17-DT, GGNBP2, SEMA6A, AC011005.4, DNAH14, GET1, CTDP1-DT, KLC4, AP5S1, IPO5, ENSG00000228816, PRRG2, MSH3, CRLF3, ARHGEF2, SLC35B1, MYADM, KRT7, ENSG00000264914,
RNPS1, ENSG00000256159, SULF2, SIRT6, LINC02259, JUP, AARS1, TAF13, LOC124904542, DHRS13, IL11RA, GSDMD, GAS2L1, AL356310.1, RNF207, PLOD3, PDE4A, LCORL, TBC1D19, NAA25, RFFL, SLC7A9, SLC25A16, DDX39B, KLHDC8B,
AC100835.1, SIAH2, P4HB, ETV4, RAP2B, ENSG00000215440, HNF4A, ENSG00000235501, WBP1, SREBF1, CYP3A43, HSPB6, BST2, GLOD5, ENSG00000228265, TARDBP, ORC3, RASSF7, VHL, TLN1, RNU5F-1, HABP4, ENSG00000272752, ENSG00000203441, VWC2L,
TAF1B, SLC2A11, KCNG3, TMEM65, RUNDC3A, HOXC10, GAS2, FNTB, ARHGEF39, ENSG00000237494, LARS2, STK25, AC073657.1, PSPH, TMEM98, YTHDF2, EIF3J, MRPL14, CCS, UQCRQ, TDRKH-AS1, COLCA1, LOC124903031, TIPARP, MCMBP,
GNB1L, PEX11B, NECTIN1, OGFOD1, CPSF1, RNU6-563P, FBXO36, GOSR2, SCGN, LHFPL5, RASGRF1, TTC39C, RIN1, GRIN3B, MANBAL, MAP4, FGG, CNPY2, PDCD2, SCNN1D, MAP3K3, ENSG00000267552, HAL, CATIP, TTLL1,
DDX18, DNAJC8, RINT1, SNORA74C-1, HSF4, EMSY-DT, ANKRD11, SCAF8, UBE2H, DISC1, CNOT9, TRMT61B, DOCK4, ENSG00000279446, GSDME, ENSG00000217801, EIF4ENIF1, ENSG00000267280, EMSY, TWF2-DT, EMC1, ZBTB10, DNAJB12, SLC25A5-AS1, UBE2V1P4,
ENSG00000255968, BTF3L4, AC006483.2, EBPL, GRB2, TACR1-AS1, SMIM12, ENSG00000225506, TLK2, GDF9, ARMC5, RNF220, SNAPC3, ZBTB5, MTCO3P47, ATP11A, TRIM27, DNAJC25-GNG10, ARPC4, MRPL27, FOCAD-AS1, OSGIN1, TRAK2, VSIG10, CKS2,
AL353622.2, CCDC146-AS1, YTHDC2, ABCF1, RNU5E-1, POLE, S100P, ZNF786, ENSG00000229947, RPSA, SLF1, SH3YL1, KANSL1-AS1, FITM2, EPHX1, UTP11, AC020558.1, PFN1, MIR5188, AC005696.1, SETD5, POLD4, MED12L, PNPLA3, APOA1,
HSPA5-DT, AC027031.2, ENSG00000249673, TMEM135, IARS1, COX7A2L, MAST1, BCL2L1, AGFG2, SEC24C, NDUFC2, PTK2B, AC005614.1, MC5R, MRPL48, LYSMD1, UBA5, CNPPD1, ARID1B, RRP7BP, SNX17, KANSL2, ENSG00000282682, POMT1, USP15,
HSD17B12, TRPV2, TTLL12, EXOSC6, ENSG00000250362, MTX2, AC114401.1, DLL3, POLR2I, VPS8, LRIG2, ZNF490, SHF, AP2A2, HSD17B4, EIF2A, LARGE1, CCN2, BICD2, ENSG00000255992, DTWD1, TBX3, FSTL3, ZGRF1, AADACP1,
CYP4F12, UACA, SFT2D2, MAG, ZBTB40, CERS4, ZNF747, RUFY2, DRC4, JMJD1C-AS1, NPHP3, HINT1, NEMF, ENSG00000197099, BEND6, TIA1, ZNF263, MAPRE2, PPP1R21, ENSG00000264545, MAPK6, DENND3, TOPORS, TYK2, FKBP8,
RFC1, CFAP65-AS1, NDUFAF3, TMCO4, HELQ, KCTD14, OPLAH, RNF181, ENSG00000255568, SH3TC1, ZNRF2, UGT2B4, ENSG00000267395, TRDMT1, RPL38, TOR4A, ENSG00000186301, IPO7, CTSC, CLINT1, ENSG00000265758, STX18, HTR5A, ENSG00000232788, ENSG00000227911,
AL033528.2, GTF3C5, TSC22D1, DLGAP4, IFITM2, SCGB2A2, NDFIP1, VAMP4, ZNF205, TUFM, TRIM37, NDEL1, MZT2A, SHPRH, LINC01270, ENSG00000213946, CUL7, UBR7, ENSG00000266117, SFN, PGAM1, C4orf46, ENSG00000279663, PNPLA6, AL133551.1,
LPXN, ACOT7, REEP6, LINC02453, PAFAH1B3, TMEM169, MAP2K2, RGS9, ENSG00000249661, ARMH4, LINC00921, ALKBH6, EIF2B2, LRRC28, SAAL1, ENSG00000272273, ENSG00000250299, ZFAND2B, RNFT2, UBAC2, HSPD1, ADNP, ANKRD2, CTSA, TRMT1L,
PCIF1, RWDD1, FNDC3B, ZNF778, SLC22A23, MBTPS2, CCDC92B, LINC01291, ENSG00000259900, DPY19L3-DT, METTL16, EIF3G, ENSG00000234688, USP14, PREPL, CFAP276, SNX10, EMX1, C14orf93, ARHGAP4, PNPO, TZMP1, AC087521.3, CYP1A1, MXD4,
LY6S-AS1, CYB561D1, OXA1L, TMEM94, CTNNBL1, NEDD4L, TBC1D13, ACYP2, ENSG00000230185, AC242426.3, H2BC13, WDR19, ENSG00000227014, ENSG00000235021, CDKL4, NCOA4, ENSG00000231207, BLTP2, GLTPD2, RDH14, PARL, NDUFV1-DT, LOC107984948, TTR, SCAMP3,
CHMP1A, RGS5, AAGAB, RAP1GAP, NEDD4, ARHGAP25, CYGB, TARID, ACSF2, EPC1-AS1, POLG, BICRAL, SOX9-AS1, SLCO2B1, ATP1B2, ASF1B, FBXW7, MRPL54, SCAND3, NCOR1, ZBTB26, ARL6IP4, CBX2, PAM, LOC105372705,
AC124861.1, BCCIP, ENSG00000248161, SEPTIN9, KIAA0319L, AHSG, VTA1, ENSG00000255790, CFL2, ANKRD1, DRG1, C8orf82, SCAMP5, BCAS4, SSU72, ATF6-DT, RCAN1, SEC22C, PDZD9, UBAP2L, DNPEP-AS1, TRAF6, MIR9-3HG, COLEC11, DPH3,
RRP12, TENT4A, TOR1A, AC097358.2, RAB3IL1, COX15, TNRC6C, NBR2, PIGBOS1, POLR1F, CFLAR, NGLY1, MRFAP1, LOC105377329, FBF1, ATRAID, LOC124900316, RPSAP31, POM121, ENSG00000228144, KIF11, ACP6, TXN, ENSG00000244036, DNAJB1,
CENPP, MATK, AC098934.4, FABP1, FMC1, AC012291.2, NEDD8-MDP1, SLC8B1, ZNF783, GNL1, TK1, AC015912.3, ZNF600, XNDC1N, FLOT1, PRAG1, PRDM10, CAMTA2, NMRAL2P, LINC01484, KLRK1-AS1, PKN1, CITED4, PWWP2A, TMEM168,
SPON2, CITED2, RETSAT, PLEKHB2, GPT2, PMS2P3, CLDN14, NDUFAF4, ZNF572, ENTPD1-AS1, DNPEP, FCHSD2, TCF3, ENSG00000236514, MRI1, GRK4, WDR70, ATP5MC3, TRMT2A, UPP2, PLBD2, FBXO38, TFG, DHX16, AC135050.5,
AC020656.1, AC096920.1, ST7-OT4, ZNF696, ENSG00000271495, BX284668.6, SNORA50C, ENSG00000277072, NKAPP1, SPATA7, ENSG00000224358, ACSL3, WDR59, RPS10, TRIP12, SPEF1, SPRING1, NR2F6, KSR1, TTPAL, TRAF7, SIK2, NUF2, VPS28, HEMK2,
N4BP1, HMGA2, ENSG00000204709, BAG3, EXD1, TRIM24, DENND4A, ENSG00000258465, AC084018.1, GNL3, ABCB10, KIF16B, SDHA, ENSG00000258674, C8B, PELATON, RIGI, RNF11, ENSG00000261071, ENSG00000223745, USP4, AP001880.2, RHOA, ENSG00000196605, R3HDM2,
CRISPLD2, SLC35F6, TMEM14B, SLC38A9, SDHC, IP6K2, SGF29, ENSG00000279212, RNASET2, H2AC21, AL031848.1, AC021594.2, PITPNM1, APOBEC3G, APPBP2, DPY19L1, AC008572.1, TSPAN10, CHID1, ENSG00000248235, CENPT, MIR1224, TYSND1, PSMC3IP, WDR48,
GSPT1, AOX1, NLRX1, C6orf47, VTI1A, C1orf52, CPNE7, PIK3R3, SLC25A36, ENSG00000234535, ALG3, SOCS3-DT, CCSAP, ENSG00000264772, AC004817.3, ZFYVE9, H2BC4, DRG2, PTPN23-DT, NUDT22, RNU6-169P, FTL, GABRE, MIR191, SLC25A11,
MCRIP2, AMT, AKR1A1, AIFM2, LNC-LBCS, AC010761.5, AC009118.2, ENSG00000279527, ZBED8, STAG3L5P, RPUSD3, BCAR1, ZNF268, MRPL44, SIRAL2, SPEG, UBA52, AC015967.1, LOC124900372, VGF, PFN2, KANSL1, CC2D1A, CDK5RAP1, ARHGEF12,
APOA2, LINC00853, SH3BP2, TMBIM4, WARS1, LOC124904890, ALPK2, YAF2, USP36, BOD1L1, AL109945.1, AC025766.1, DDX41, VPS72, LYAR, AC108868.2, LRRC59, NDUFC1, SYNRG, ICE1, MIR194-2HG, SEC13, SCAF1, KANTR, RABGGTB,
PARP14, PGC, ENSG00000254860, ZNF69, MYCN, SLC36A1, SAMTOR, LOC105369187, WAC, ZNF580, SPATA33, PCBP2, NEIL3, RMND5A, HDAC1, GRN, GYG1, UBE2Q1, GTF3C6, TAF1D, EXD3, AARS2, SLC31A2, VPS26C, SNORD43,
AC124276.1, ENSG00000182621, TNRC6B, ENSG00000224467, CUL5, PRPF38A, RGL3, CCAR2, ENSG00000275674, EMC4, AGK-DT, ENSG00000227775, MOB3C, AL137060.3, TAOK3, SPHK2, TBCC, ENSG00000267475, AP4B1, VWA5B2, FANK1, CEP170, TECPR2, SDC4, ZNF544,
LGR4, USP54, CFAP96, ADGRG7, MCM10, BRMS1, ELAPOR1, SANBR, OGDHL, IDH1-AS1, GPRC5B, SPIDR, CERS6, FUT5, AL161421.1, VPS37D, MANF, PRICKLE3, ACAD10, NIF3L1, ENSG00000245958, SLC35A3, LOC101929566, NRIP1, CHML,
AC026803.2, SF3A2, HSD3B7, SCAT8, NUDT17, ENSG00000260729, MYBL2, NUDC, BCKDHA, ENSG00000272762, SKP1, PSEN2, PHYHIPL, SF3A3, RN7SKP193, ZNF579, SMAD5, EIF2S1, SCLY, WDR93, COMMD3, ARF5, RAB5C, CDC40, RNY4,
ZNF282, CENPA, TMEM50A, FABP5P3, RPL31, SMARCD2, ERAP2, TBPL1, ENSG00000230438, ZNF337, ZG16B, GTPBP4, EVL, ESYT1, SNRNP27, ENSG00000164053, AC005972.3, ENSG00000273084, TMEM198B, DYM, ENSG00000262772, HNMT, SHFL, ARPC5L, GDPD1,
ENSG00000224032, PREX1, MAPK11, MST1L, ENSG00000264093, UBE2V1, ENSG00000279407, IFT140, GRAMD4, DMAC2L, OGFR-AS1, LINC01968, SUGT1P3, PSMD1, PHAF1, STUM, NDRG1, ENSG00000260774, EXOC2, ENSG00000263307, FAN1, CACNG2, LINC00620, ENSG00000267125, UTP20,
ANKLE2, HPD, USP3, RNU7-70P, CCNG2, FLAD1, NCKAP1, FBXO30, ENSG00000105793, RIOX1, RGS6, GPR108, HEATR5A, ZW10, KRAS, HIST1H3C, ZNF773, RRAS, TRMU, ILF3, ZBTB37, C16orf95-DT, PUSL1, OSBPL10, TOMM34,
PLEKHG5, ANKRD40, RPL17, CDC37L1-DT, ATG4C, RUSC2, AKIRIN1, ENSG00000259579, VPS13D, GIPC2, EEF2, STIM2, WWOX, ENSG00000264300, ZFYVE16, ENSG00000261717, METTL5, MAFG, PELP1, ENSG00000277112, CCZ1, NUTM1, HOXA13, AIMP2, TEAD4,
PUS1, COX10-DT, DRC7, AC124067.4, FBXO34, ZNF57, ERBB3, PSMB1, GLUL, PRDX5, LINC03065, AC010997.3, AC005779.1, ENO3, ZWINT, LINC01767, LRRC37A5P, SMU1, ENSG00000226314, LMNTD2, GCAT, U8, PYCR1, ENSG00000258620, TMEM217,
LZTR1, MAPKAP1, HDDC3, DNAJC11, MVB12A, LINC01770, AC090607.5, RNY3, AQP6, ZCWPW2, WDR55, LOC100507053, SOD2, HACL2, NME1-NME2, WDSUB1, FUT3, ZNF443, PIGB, ENSG00000184068, TPST1, MIR3684, GLRA1, RND3, S100A11,
PHB1, ENSG00000272562, PEX6, ARLN, KLLN, JKAMP, BCAP29, ENSG00000223653, TMED7, LINC01852, SLC7A6, REXO4, HBS1L, ENSG00000115239, LOC105370103, SLC1A5, MICALL2, ENSG00000280178, ENSG00000223478, MTTP, ENSG00000258474, AL356488.2, FANCI, L2HGDH, ELOA-AS1,
RNPC3-DT, B4GALT5, GOT1, POLR3D, SS18L1, RAD52, AC211476.2, TMED6, PCDH9, TMEM106A, ATP6V1E2, ZNF688, ZNF792, ITM2B, ENSG00000255198, F2, HPS4, ENSG00000259409, NOL8, MAST2, QTRT1, SNHG16, AQR, ZNF326, RPS17,
CWC25, SNX27, GGT1, EP400P1, ZNF444, AL591845.1, AC068790.6, BTBD18, BZW2, OXA1L-DT, EXOSC3, PGBD4, PART1, ALG13, SLC38A12, TSEN54, Z93241.1, RNU6-1, AC134772.1, AC013394.1, STYK1, ENSG00000259522, NCBP2AS2, RAB14, PGAP1,
KIAA1671, MAF, PUS10, FARP1, PDF, BLOC1S1, MIS18BP1, ENSG00000251396, GABARAPL1, KXD1, STX16, GTF2A1, ENSG00000257065, ASGR2, HROB, AC004233.2, ENSG00000226944, ZNF350, WDR43, CALM3, ZNF23, UGGT1, CUL4A, NUP43, ZNF594,
B4GAT1-DT, ENSG00000280331, ENSG00000227383, AL020997.2, SLC17A2, NCOR2, ATG13, DGKD, SRRM3, APOC3, HEY2, MTG2, ENSG00000228624, SPTBN1, ENSG00000272994, CNIH1, SLC13A3, MAPK1IP1L, NIPSNAP2, Z82244.2, TXNL4A, TXNDC12, RALGAPA1P1, EIPR1, GEMIN7,
CCT6B, TMEM256, ENSG00000229582, APOC2, DR1, XKR9, AC100791.1, ENSG00000170919, P2RX7, KIAA0232, ZNF354B, OGDH, ORAI3, STRN, TMEM102, EIF5A2, STK4-DT, ENSG00000244619, ABHD14A, FAAH, SNRPA1-DT, SNORD46, ZER1, LOC105377261, NBR1,
ENSG00000253133, KCTD2, ACSL5, ENSG00000214646, TNS2, LOX, ARHGAP27, CAPZA2, RNU7-1, RSBN1, VAPB, EPB41L2, ENSG00000271119, SERPINA7, SPEN, AC114956.3, ID3, SF3B5, SIRT1, DTX4, UBE2Q2P1, LRPAP1, SFT2D3, THAP11, ZNF91,
SLC60A1, SH3BGRL3, EIF2D, TMEM183A, PPL, MAN2C1, MALSU1, LSM5, RERE, NFATC3, TM4SF1-AS1, POM121L2, PARN, LOC124901405, E2F1, MX1, GPAT4, ENSG00000282870, ZNF414, ENSG00000249141, MAP4K3-DT, USP32, AC009093.4, RRP7A, NADK2,
ZNF276, TTC24, RPS15A, RNVU1-6, ASB7, MAML3, ENSG00000272162, GET3, DDX47, COMMD5, GPBP1L1, PAXBP1, SCARNA2, RNVU1-31, ABHD14A-ACY1, TLE1, ENSG00000267082, MYH9-DT, AC090844.2, SP7, H4C2, GANAB, MTHFD1L, H4C3, ZNF281,
MIR4637, AGPAT3, SAFB2, C2orf42, ZNF280B, ENSG00000227262, PCNA, TRIM56, TPM3, ORAI1, QPRT, SERPINA6, RNVU1-28, SRSF5, CDCA5, FAHD1, LDHA, RRP8, CCDC159, TRIB3, ENSG00000245910, CDKN1B, MIR429, PANK1, TM7SF3,
SSTR5, WEE2-AS1, CCT7, PTGES2, NDUFAF7, ZCRB1, SLC66A3, NKX2-1, NIP7, DENND10, ATAT1, RNF111, SORL1-AS1, ZNF2, PIERCE1, CLK3, ANKRD11-AS2, BCAS1, ZNF770, AL157400.3, ILF3-DT, HPR, GRM2, SUGT1-DT, RNF149,
FSD1, CREB3L4, MIA3, ZNF839, NFAT5, BCAT1, LINC02541, ENSG00000251685, TRIM23, ZNF692-DT, H4C5, IGFBP3, TBC1D20, STX8, NT5C2, IGF2BP3, AL390294.1, AC135048.3, ENSG00000203546, TMTC3, ARSG, ADGRG6, AC023906.3, ENSG00000276784, LRRC47,
FKBP1A, ENSG00000245322, PSMA7, ITFG2-AS1, CASTOR3P, SCAT1, CPEB2-DT, SLK, TUBGCP6, AC020931.1, MIR6790, MDH1B, LOC124904072, CCNT2, ENSG00000258446, N4BP2L1, ALG14, CEACAM16-AS1, ENSG00000271099, MAPKAPK3, MTSS1, TGOLN2, RPS26, AL354892.1, OTUD7B,
SLC9A6, HNRNPM, CISD3, STRIP1, NUMA1, MAB21L4, PPP3CA, LINC00216, LACTB2, SCN9A, PDPR2P, CD300LG, COA8, RNF2, LOC124904686, MAPK8IP1, ENSG00000231294, NR1I3, NTPCR, ENSG00000245059, RIF1, LDLR, AC246785.3, AC090826.2, ZBTB49,
AC073957.1, RAD51C, LOC105370532, CDC25C, LINC03100, SLC25A10, ZNF830, PPRC1, PEX39, BISPR, BMS1P4-AGAP5, OAS3, SLC12A1, HFE, RTN4, AC009126.1, ATG14, CPSF6, COX10, ENSG00000280530, GGA1, ENSG00000236519, CRELD2, RHBG, ATG9A,
LOC124900339, DDIT3, ZNF10, MRPL58, AC022400.4, MTRR, DAP3, FBL, DHPS, MORC3, COMMD2, GAA, BRF2, KDM1A, LIAS, NUP107, CASP2, EIF2S2, MIR4531, ZNF395, KRABD2, TASOR2, FBXW5, MIR7-3, FAM47E,
RALGAPA1, AC093512.1, UBR3, TNFSF4, RPL3, SENP6, ENSG00000204872, TMBIM6, ZSCAN30, ITIH4, ANAPC4, LUC7L2, FUZ, FCGRT, PRTG, AL139412.1, CCL16, ENSG00000254929, ACSM5, ZC3H7A, DXO, WHSC1L2P, HIVEP2, ENSG00000256632, ITPRID2,
ACTG1, SNX24, KCTD8, NBPF9, CYP8B1, ANKRD36, FZD5, SESN1, ETAA1, DSP, MSI2, ENSG00000280734, PSORS1C1, ADAM10, SMG1, OSBPL8, GNG4, TMEM120A, RNASE11, RNU6-1276P, AC087388.1, BTBD16, ABCC6, SHH, SERF2,
NSUN6, BPNT1, KEAP1, AL139035.1, ZBTB9, ENSG00000224680, TSC22D2, ZNF227, AC068831.6, PDK1, CCDC174, SERBP1, CHUK, CEP112, AC010504.1, TIMMDC1, SNAP23, DIAPH1, LPCAT1, HEXA-AS1, HYAL3, PMS2CL, LINC02363, AC245052.1, FN3KRP,
RBBP4, ZNF133, ENSG00000271049, FAM162A, PRSS23, PHF14, AC008738.1, RNF114, CAMK1, SARAF, CHP1, CHST13, LINC02015, MALT1, ZMPSTE24, INKA2, CA14, AC025048.1, KNL1, ENSG00000254678, NEU4, SLC37A4, LINC00242, C16orf46, ID1,
RPL35, LINC-PINT, NMT1, DLAT, NEIL1, CUX1, GHET1, B4GALT6, TAT-AS1, TNIP2, SCO2, ETHE1, SRGAP1, DUSP1, EPS8L3, E2F3, ACSM2B, AC015802.5, TOP3B, NPM1, BLOC1S5-TXNDC5, SNORA78, ERAP1, MRPS2, SPRYD7,
RNF8, ZNF805, ENSG00000272896, TOE1, SH2B3, FHL3, NEURL2, POLR1HASP, BATF2, NPM3, RSRC2, ENSG00000220804, GLB1L, KCTD3, ZNF236-DT, VWA8-AS1, ENSG00000231793, CLDN15, TNRC6C-AS1, HSPA1A, MRPL40, ARID2, ENSG00000213204, ENSG00000225650, UBE2J2,
LINC02093, ZNF19, SBDSP1, STK17B, NUDT19, C4orf36, ZNF644, COQ4, MIDEAS-AS1, RSL1D1, ZBTB38, SHLD1, COX5B, PJA2, AL354861.3, FAHD2A, ENSG00000224093, SLC38A11, SSU72-AS1, BRD3OS, C1S, MLYCD, L3HYPDH, TXLNGY, ABHD18,
IGF2R, KDM4A, DDX54, CES5A, CCHCR1, STOML1, ENSG00000245768, ENSG00000243243, SUPT4H1, SDHAP1, IL18R1, SLC2A9-AS1, PTBP1, HNRNPF, ARMC8, BCAT2, ENSG00000256950, ARSK, CLDN16, BCDIN3D-AS1, NEK2-DT, AC068473.5, BRIP1, IPO8, ENSG00000282804,
MKKS, ENSG00000278144, AGBL2, ZNF546, COX19, EDC4, DQX1, DET1, FAM216A, PLCD1, AC078852.2, PLSCR1, TEAD1, SELENOH, FBXL18, BIRC5, SLC30A6-DT, LINC02532, TMEM62, BBS7-DT, PLEKHA8P1, ACOT2, HPS5, WDR11, ANXA2,
PBX3, STX12, VPS9D1, AVPI1, PIPOX, RIPK1, BRCA1, LOC124909425, MIR3142HG, GVQW3, RNF213, CFLAR-AS1, SCN3A, SYN1, TSN, TRAPPC9, TPGS1, ENSG00000226580, KLHDC2, TRPC1, FAM222A, PLEKHF2, ENSG00000213297, MLST8, SNORA13,
PLEC, ENSG00000237126, SUSD2, DNAJB2, NOL3, Metazoa_SRP, RNF103, AL451085.1, NUP93, ENSG00000277602, MARCKS, POLR2C, SERPINA12, AQP10, LRP1, TLE6, DPF2, SPPL2A, AC002128.2, GPR35, MICU2, DDX23, ENSG00000227482, CFAP20, LINC00523,
DDX1, TIPIN, UBE2F, GTF2H1, PTOV1, TCIRG1, SKAP2, NUDT16, SECISBP2L, USP34-DT, PTPN18, VPS29, GRINA, UBE2L3, ENSG00000236591, MIR301B, CALR3, CD99, SEMA4C, CPSF4, TMEM208, TEX14, AGPS-DT, SCGB2B2, ENSG00000269307,
ENSG00000262879, CERS5, AHCYL1, TSPEAR-AS1, EPS8L2, STXBP4, REPS1, AL390066.1, SPAST, AF001548.2, MMP11, RBM27, MCM2, HECTD1, MVP, ARFRP1, ZNF260, SSTR5-AS1, SNORA3A, SERTAD2, HGD, ATL2, ETV6, RAD51, CLASRP,
GOSR1, CARHSP1, MIR4470, UNC45A, POLR3C, SLX4IP, C3orf36, IRF2-DT, EPS8, ZBTB24, ECHDC2, Y_RNA, LPAR6, FTCD, PER1, ABCD4, NOD1, ZNF217, IGF2BP1, EHD4, PRDX6, SUDS3, ENSG00000279048, KRTAP5-AS1, RNA5SP19,
MTMR4, GADD45A, PARP1, UPF3A, ARL1, TRIM44, HLA-E, HNRNPDL, ZNF581, TVP23B, FASTKD2, NID1, CARHSP1-DT, SAR1A, AURKA, LOC124906194, RBM7, NOP56, TARS1, ENSG00000263237, ENSG00000228274, CUL9, SARDH, AC126773.6, RPL17-C18orf32,
HNRNPR, SLC39A3, ASGR1, WASHC5, ENSG00000277142, AC104123.1, KPNA1, RAB5IF, HNRNPLL, CDKN2C, TSSK3, TRUB2, RBFA, GLUD1P2, DNAJB11, TMEM37, METTL14-DT, TYMS, TMEM186, SNX5, ACOX3, PCBP1, GDF5, ZNF609, REV3L,
ENSG00000258311, DEF8, BCL10, RAB11FIP4, HCP5, TRIR, AL132711.1, ENSG00000273155, KDM6A, ENSG00000275406, MMP17, ENSG00000223546, LINC00485, SEPTIN12, RAB21, SYBU, CPT2, SEMA3B, ZNF419, CTU2, EEF1A1, BFSP1, LINC01569, AC245014.3, ABTB2,
BCAM, PTPRS, RCC2-AS1, ZNF892, TTC1, ZNF286A, TNPO2, TOMM70, DNAJC3, AC021016.3, POU2AF1, RASD1, BRD10, EGLN3, MOK, LIMA1, DLC1, POTEF, ADH4, CREB3L2, LINC01623, ENSG00000260352, BABAM1, CKAP5, AGO1,
PAICS, SUZ12, SPOCK2, PPP5D1P, USP33, LTV1, PDRG1, NECAP2, ENSG00000230530, LIMS1, GREB1, CARNMT1, KLHL36, HIC1, COMTD1, PPP2R5B, MYO15A, TCTN1, SHANK2, TFDP2, SRP72P2, KATNA1, PLEKHJ1, BBS9, PKD1P6,
LSM11, SLMAP, LCN15, PSMC5, TMEM267, PLCG1, ENSG00000283563, ABCD3, ENTREP3, CHD1L, TRA2A, ENSG00000273171, KCTD13, SLC35F5, ZNF277, H2AZ1, ENSG00000251161, CBLN3, EEFSEC, TOM1L2, AK2, COSMOC, ENSG00000260170, OVGP1, CD8A,
HSPA1L, INO80B-WBP1, ZFYVE26, DEGS1, OTULIN-DT, GAMT, GNPNAT1, ZNG1F, PLA2G4E-AS1, PCSK1, ACTR1A, MYH9, TMEM147, TLE3, ZNF583, MTMR2, HTD2, DCAF12, TMEM181, COTL1, KIFC3, UGT2A3, F7, SMOC1, NOL9,
NOC3L, ALOX12B, LINC00112, CORO7, PHC2, AC010327.5, ENSG00000176700, CETN3-AS1, ENSG00000159216, RELN, RNY1, ENSG00000213228, LINC02028, LOC101927572, DDX19A-DT, G6PC3, CCDC57, GLS2, RRP15, HS1BP3-IT1, ENSG00000264920, ENSG00000246263, PDGFB, CHODL, CASC3,
UBA1, DPH5-DT, PAPSS1, ATP7B, MAD2L2, AC104662.2, RNVU1-15, LINC01549, IQGAP3, BDNF-AS, ZFR2, YIPF1, ARGLU1, VWA7, F10, MADD, RUSF1, NPLOC4, CEMP1, ZBTB35, MIPEPP3, RNA5SP237, AGAP1, MYOM3, ENSG00000269476,
GOLGA5, AC005229.4, METTL14, PCSK1N, AL078587.1, GRIA2, NEURL3, SDK2, UGT2B7, INTS2, ENSG00000230731, MPST, ENSG00000272502, PER2, AC004839.2, TSLIG2, AC112907.3, ANO10, TRAF1, RPS15, AGO2, MAPK6-DT, SLC35C1, FRG1-DT, INO80B,
MRPL36, SNX18, LTO1, NUBPL, PYROXD2, SDCBP, SERPINI1, SPRED1, CBX5, RN7SKP239, PRDX1, AL592402.1, TTLL5, SLC41A3-AS1, SUB1, CATSPER2P1, RBM4B, WRNIP1, PPP1CC, MAGOHB, BMP2K, SACK1D, BORCS7, NUP35, ENSG00000280129,
ENSG00000261054, PUM1, TM4SF5, ATAD2, ABCB4, ENSG00000272617, ARPP19, RPL36, NR2F1-AS1, TCF19, HES1, PECR, PON2, FN3K, PIKFYVE, FBXO16, MYO1B, TBC1D22A, IFT172, GUSBP2, RAB11FIP5, AC009133.4, RNU1-1, HNRNPH3, ZNF200,
RNF103-CHMP3, SLC38A2, ZNF230, METAP2, RILP, BRAP, AC009087.1, MTA2, YWHAQ, GTF2A1-AS1, LRCH4, ARHGEF17-AS1, RAB43, ENSG00000255136, NUBP1, ENSG00000242154, MCU, VRTN, AL355994.3, CPB2, ZNF721, MIR5708, AL117335.1, PNPLA8, GPAA1,
LOC284788, MRPL51, AL139120.1, PRSS36, AFF1, PLEKHG4, LINC02980, CHST6, CYLD, MIR4437, TNS1, SLC25A45, AC005972.1, THUMPD2, TMEM64, ENSG00000158169, IFI6, Z99572.1, LINC00680, AC022007.1, MAF1, GPRC5D-AS1, STEAP2, RNU5A-1, H6PD,
DALRD3, MYOM1, DCUN1D4, HMG20B, ENSG00000253669, APOL2, ICAM1, SLC16A6, ASH2L, MRPL41, AC126763.1, SETD1A, SMARCC2, EEF1G, SLC25A37, SMIM14, RITA1, TIMM44, APBB2, ZNF589, MBTPS1, BMF, SNRPA, SLC31A1, IQCH,
GPC6, ENSG00000258999, BAG5, PTRH2, TADA1, MTFR2, FAM76B, MRPL45, NPHP1, ZNF484, SH2D2A, IRF1, SKIC3, ACP3, APOOL, RANBP3-DT, WDR47, ZNF271P, ORM1, PSMD3, RPP40, RNA5SP456, LRRC71, EIF2B3, SAMD4A,
ZNF56P, PLIN2, ENSG00000254363, HNF1A-AS1, PALMD, ASCC2, ENSG00000281126, CINP, TMEM123, ENSG00000264057, NEK2, DHRS2, PHF5A, UEVLD, ALG2, RBBP8, NCOA7, DUSP3, AC084871.1, C10orf88, TCP1, TACO1, INTS12, ZNF70, PHF8,
DDX11L10, TUBB2A, PRMT5-DT, ENSG00000266575, ANAPC5, SMC4, TMC7, ALG11, SNX31, DGKG, PDCD5, ANO8, CHLSN, GDF15, ENSG00000255073, ENSG00000266929, TIFA, CLDN7, ARHGAP11B-DT, AC015917.2, CLU, FLT3LG, SCAI, ANGEL1, ENSG00000267261,
ATP6V0C, MRPL3, H3C12, PDPR, ENSG00000280303, TPT1, ATP5F1B, R3HDML-AS1, YME1L1, METAP1, LOC105371240, AC091212.1, PDXDC2P-NPIPB14P, SEPTIN2, STAU1, JADE1, RPF2, DENND6A, ENSG00000248740, UBA6-DT, TBP, NFKB2, BNIP3, ENSG00000237301, MRPL39,
ERV3-1, PEX14, ENO1, CDK11A, KDM2A, HDAC7, GOT2, ENSG00000229143, ZNF436, ZNF517, ACKR2, RANGRF, ADH5, AC015936.2, ELOVL2-AS1, CHPF, STEEP1, NOL12, TCF7, UBTD1, AL359182.1, COMMD3-BMI1, AC118553.1, LINC02366, USP2-AS1,
FASTKD1, MPND, HIVEP1, ZNF775, ENSG00000232546, GRSF1, PPP2R5C, RPL37, DENND6A-DT, LSAMP, NUDT1, UQCC1, TJP2, GLUD1, RPL9P14, CDR2-DT, KPNA5, NOCT, CAMK2B, TMEM245, AC113146.1, DLX6, TRADD, TUBB4B, ENSG00000275634,
CROCCP3, TAF11, AC142472.1, TMEM121, PTPRH, SPATA17, SLC7A7, SEC23IP, MYBPC1, ENSG00000224579, RPS6KB2, AC112907.1, HEATR5A-DT, ZNF780A, CEP350, DUS1L, PLIN5, PACSIN2, ENSG00000258186, ETS2, ENSG00000236168, TAFA2, TBC1D2B, ENSG00000234928, LINC00667,
ENSG00000280890, ENSG00000259702, ZDHHC6, NCAPD2, PIGT, IER5L, C12orf76, CFI, GBP2, HLA-F-AS1, MAP3K4, MIR4515, LSM6, ZFP62, RPL21P42, MLLT6, AL023803.3, AGT, BCAN-AS2, ENSG00000235354, TXLNA, CCDC63, NSUN4, AC090229.1, MAP3K8
